# Bordetella Infections

Organism: Homo sapiens
Source: Rat Genome Database disease ontology annotations
Evidence codes: ISO sequence orthology

Infections with bacteria of the genus BORDETELLA.

Genes annotated directly (1):
- CXCL2 (C-X-C motif chemokine ligand 2): ISO PMID:20065113

Further genes annotated to more specific terms (1):
SPINK1

Identifier: DOID:9007021
Synonyms: bordetella infection; Bordetella Infectious disease
Parent terms: is a Gram-Negative Bacterial Infections
Child terms with annotated genes: pertussis (1)
